Disease: Candidemia
Species: Rattus norvegicus
Database: Rat Genome Database disease ontology annotations
Description: A form of invasive candidiasis where species of CANDIDA are present in the blood.
Identifier: DOID:9008452
Synonyms: Candidemias
Parent terms: is a Invasive Candidiasis; is a Fungemia
Evidence codes: ISO sequence orthology

Genes annotated directly (2):
- Cd1d1 (CD1d1 molecule): ameliorates, ISO PMID:32154791
- Ephb2 (Eph receptor B2): exacerbates, ISO PMID:33685996
